acyltransferase activity, transferring groups other than amino-acyl groups
Rattus norvegicus, Gene Ontology annotations

Catalysis of the transfer of an acyl group, other than amino-acyl, from one compound (donor) to another (acceptor).

Identifier: GO:0016747
Synonyms: transferase activity, transferring acyl groups other than amino-acyl groups
Parent terms: is a acyltransferase activity
Child terms with annotated genes: acetyl-CoA C-acyltransferase activity (10); fatty acid synthase activity (1); 3-oxoacyl-[acyl-carrier-protein] synthase activity (2); fatty-acyl-CoA synthase activity (5); glycerol-3-phosphate O-acyltransferase activity (4); phosphatidylcholine-sterol O-acyltransferase activity (1); sterol O-acyltransferase activity (3); fatty acid elongase activity (7); carnitine O-acyltransferase activity (6); acetyltransferase activity (103); palmitoyltransferase activity (37); acylglycerol O-acyltransferase activity (24); serine O-acyltransferase activity (1); malonyltransferase activity (2); succinyltransferase activity (4); lipoyltransferase activity (1); myristoyltransferase activity (13); protein-cysteine S-acyltransferase activity (28); glucosaminyl-phosphatidylinositol O-acyltransferase activity (1); propanoyl-CoA C-acyltransferase activity (2); lipoyl(octanoyl) transferase activity (1); dihydrolipoamide branched chain acyltransferase activity (1); phospholipid:diacylglycerol acyltransferase activity (1); plasmalogen synthase activity (3); 1-alkenylglycerophosphoethanolamine O-acyltransferase activity (3); phosphatidylcholine-retinol O-acyltransferase activity (1); 1-acylglycerophosphocholine O-acyltransferase activity (9); 2-acylglycerophosphocholine O-acyltransferase activity (2); 1-alkylglycerophosphocholine O-acyltransferase activity (2); long-chain-alcohol O-fatty-acyltransferase activity (3); glycine N-benzoyltransferase activity (1); glycine N-choloyltransferase activity (1); retinol O-fatty-acyltransferase activity (3); sphingosine N-acyltransferase activity (8); propionyl-CoA C2-trimethyltridecanoyltransferase activity (1); tRNA N(6)-L-threonylcarbamoyladenine synthase activity (2); protein propionyltransferase activity (2); lysophospholipid acyltransferase activity (20); peptide N-succinyltransferase activity (1); peptide 2-hydroxyisobutyryltransferase activity (2); peptide glutaryltransferase activity (1); 1-acylglycerophosphoethanolamine O-acyltransferase activity (4); 1-acylglycerophosphoserine O-acyltransferase activity (4); omega-hydroxyceramide transacylase activity (1); NAD-dependent protein lipoamidase activity (1); NAD-dependent protein biotinidase activity (1); peptide serotonyltransferase activity (1); peptide dopaminyltransferase activity (1); peptide noradrenalinyltransferase activity (1); peptide histaminyltransferase activity (1); peptide lactyltransferase (CoA-dependent) activity (3); dihydrolipoyllysine-residue glutaryltransferase activity (1); peptide crotonyltransferase activity (2); peptide butyryltransferase activity (2); protein N-acyltransferase activity (54); NAD-dependent protein demyristoylase activity (2); NAD-dependent protein depalmitoylase activity (2); NAD-dependent protein lysine deacylase activity (7); NAD-dependent protein decrotonylase activity (1); bis(monoacylglycero)phosphate synthase activity (1)
Aspect: molecular function
Evidence codes: IBA biological aspect of ancestor; IDA direct assay; IEA electronic annotation; ISO sequence orthology; ISS sequence or structural similarity

Genes annotated directly (13):
- Acnat2 (acyl-coenzyme A amino acid N-acyltransferase 2): enables, ISS; IBA
- Aspg (asparaginase): enables, IDA PMID:10320809
- Baat (bile acid CoA:amino acid N-acyltransferase): enables, IBA; IEA; ISO
- Dgat2l6 (diacylglycerol O-acyltransferase 2-like 6): enables, IEA; IBA
- Glyatl2 (glycine-N-acyltransferase-like 2): enables, IBA
- Glyatl3 (glycine-N-acyltransferase-like 3): enables, IBA; IEA
- Pla2g15 (phospholipase A2, group XV): enables, IDA PMID:15294901; IEA; IBA; ISO
- Pla2g4a (phospholipase A2 group 4A): enables, ISS; ISO
- Plaat1 (phospholipase A and acyltransferase 1): enables, IBA; IEA; ISO
- Plaat3 (phospholipase A and acyltransferase 3): enables, ISS; IBA; ISO
- Plaat5 (phospholipase A and acyltransferase 5): enables, IDA PMID:19000777; IBA; ISO
- Pld3 (phospholipase D family, member 3): enables, ISS (has input 1-oleoyl-sn-glycerol; has input CHEBI:232394; has output (S,S)-bis-(3-oleoylglycero)-1-phosphate(1-); has output glycerol; part of positive regulation of intralumenal vesicle formation); IEA; ISO
- Pnpla1 (patatin like domain 1, omega-hydroxyceramide transacylase): enables, IBA; ISO

Genes annotated directly: enables, IEA (69):
- Gpat3 (glycerol-3-phosphate acyltransferase 3)
- Gdf1 (growth differentiation factor 1)
- Naa10 (N(alpha)-acetyltransferase 10, NatA catalytic subunit)
- Acat2 (acetyl-CoA acetyltransferase 2)
- Nat8f1 (N-acetyltransferase 8 (GCN5-related) family member 1)
- Nags (N-acetylglutamate synthase)
- Sat1 (spermidine/spermine N1-acetyl transferase 1)
- Nat8f3 (N-acetyltransferase 8 (GCN5-related) family member 3)
- Elp3 (elongator acetyltransferase complex subunit 3)
- Porcn (porcupine O-acyltransferase)
- Dgat1 (diacylglycerol O-acyltransferase 1)
- Hadhb (hydroxyacyl-CoA dehydrogenase trifunctional multienzyme complex subunit beta)
- Lpcat3 (lysophosphatidylcholine acyltransferase 3)
- Gnpat (glyceronephosphate O-acyltransferase)
- Kat2b (lysine acetyltransferase 2B)
- Naa80 (N(alpha)-acetyltransferase 80, NatH catalytic subunit)
- Awat2 (acyl-CoA wax alcohol acyltransferase 2)
- Nat8b (N-acetyltransferase 8B)
- Nat8l (N-acetyltransferase 8-like)
- Acaa2 (acetyl-CoA acyltransferase 2)
- Naa40 (N(alpha)-acetyltransferase 40, NatD catalytic subunit)
- Mogat2 (monoacylglycerol O-acyltransferase 2)
- Acat2l1 (acetyl-CoA acetyltransferase 2-like 1)
- Soat1 (sterol O-acyltransferase 1)
- Kat2a (lysine acetyltransferase 2A)
- Osgepl1 (O-sialoglycoprotein endopeptidase-like 1)
- Gpat4 (glycerol-3-phosphate acyltransferase 4)
- Acat1 (acetyl-CoA acetyltransferase 1)
- Soat2 (sterol O-acyltransferase 2)
- Lpcat4 (lysophosphatidylcholine acyltransferase 4)
- Gpam (glycerol-3-phosphate acyltransferase, mitochondrial)
- Nat8 (N-acetyltransferase 8)
- Mogat1 (monoacylglycerol O-acyltransferase 1)
- Acaa1a (acetyl-CoA acyltransferase 1A)
- Scp2 (sterol carrier protein 2)
- Acaa1b (acetyl-Coenzyme A acyltransferase 1B)
- Satl1 (spermidine/spermine N1-acetyl transferase-like 1)
- Nat8f5 (N-acetyltransferase 8 (GCN5-related) family member 5)
- Naa12 (N(alpha)-acetyltransferase 12, NatA catalytic subunit)
- Gpat2 (glycerol-3-phosphate acyltransferase 2, mitochondrial)
- Aanat (aralkylamine N-acetyltransferase)
- Txnl4a (thioredoxin-like 4A)
- Nat9 (N-acetyltransferase 9)
- Osgep (O-sialoglycoprotein endopeptidase)
- Lpcat2b (lysophosphatidylcholine acyltransferase 2b)
- Nat10 (N-acetyltransferase 10)
- Naa11 (N(alpha)-acetyltransferase 11, NatA catalytic subunit)
- Lpcat1 (lysophosphatidylcholine acyltransferase 1)
- Mboat2 (membrane bound glycerophospholipid O-acyltransferase 2)
- Podn (podocan)
- Dbt (dihydrolipoamide branched chain transacylase E2)
- Awat1 (acyl-CoA wax alcohol acyltransferase 1)
- Dgat2 (diacylglycerol O-acyltransferase 2)
- Oxsm (3-oxoacyl-ACP synthase, mitochondrial)
- Mogat3 (monoacylglycerol O-acyltransferase 3)
- Mrps18c (mitochondrial ribosomal protein S18C)
- Sat2 (spermidine/spermine N1-acetyltransferase family member 2)
- Naa20 (N(alpha)-acetyltransferase 20, NatB catalytic subunit)
- Naa60 (N(alpha)-acetyltransferase 60, NatF catalytic subunit)
- Oacyl (O-acyltransferase like)
- Naa30 (N(alpha)-acetyltransferase 30, NatC catalytic subunit)
- Naa50 (N(alpha)-acetyltransferase 50, NatE catalytic subunit)
- Mboat1 (membrane bound glycerophospholipid O-acyltransferase 1)
- Glyatl1 (glycine-N-acyltransferase-like 1)
- Lcat (lecithin cholesterol acyltransferase)
- Nat8f4 (N-acetyltransferase 8 (GCN5-related) family member 4)
- Lpcat2 (lysophosphatidylcholine acyltransferase 2)
- Kat14 (lysine acetyltransferase 14)
- Nat8f2 (N-acetyltransferase 8 (GCN5-related) family member 2)

Genes annotated directly: enables, ISO (6):
- Cers1 (ceramide synthase 1)
- Cers2 (ceramide synthase 2)
- Elovl2 (ELOVL fatty acid elongase 2)
- Elovl6 (ELOVL fatty acid elongase 6)
- Lipt1 (lipoyltransferase 1)
- Pla2g4e (phospholipase A2, group IVE)

Genes annotated directly: enables, IEA; ISO (5):
- Lrat (lecithin retinol acyltransferase)
- Pld4 (phospholipase D family, member 4)
- Mboat7 (membrane bound acylglycerophosphatidylinositol O-acyltransferase MBOAT7)
- Mboat4 (membrane bound ghrelin O-acyltransferase MBOAT4)
- Pla2g4c (phospholipase A2 group IVC)

Further genes annotated to more specific terms (148):
- Abhd14a (abhydrolase domain containing 14A)
- Abhd14b (abhydrolase domain containing 14b)
- Abhd5 (abhydrolase domain containing 5, lysophosphatidic acid acyltransferase)
- Abhd8 (abhydrolase domain containing 8)
- Acsm2 (acyl-CoA synthetase medium-chain family member 2)
- Acsm3 (acyl-CoA synthetase medium-chain family member 3)
- Acsm4 (acyl-CoA synthetase medium-chain family member 4)
- Acsm5 (acyl-CoA synthetase medium-chain family member 5)
- Agpat1 (1-acylglycerol-3-phosphate O-acyltransferase 1)
- Agpat2 (1-acylglycerol-3-phosphate O-acyltransferase 2)
- Agpat3 (1-acylglycerol-3-phosphate O-acyltransferase 3)
- Agpat4 (1-acylglycerol-3-phosphate O-acyltransferase 4)
- Agpat5 (1-acylglycerol-3-phosphate O-acyltransferase 5)
- Alas1 (5'-aminolevulinate synthase 1)
- Alas2 (5'-aminolevulinate synthase 2)
- Atat1 (alpha tubulin acetyltransferase 1)
- Atf2 (activating transcription factor 2)
- Bloc1s1 (biogenesis of lysosomal organelles complex-1, subunit 1)
- Brd1 (bromodomain containing 1)
- Brpf1 (bromodomain and PHD finger containing, 1)
- Brpf3 (bromodomain and PHD finger containing, 3)
- Casd1 (CAS1 domain sialic acid O acetyltransferase 1)
- Cers3 (ceramide synthase 3)
- Cers4 (ceramide synthase 4)
- Cers5 (ceramide synthase 5)
- Cers6 (ceramide synthase 6)
- Chat (choline O-acetyltransferase)
- Cln5 (CLN5 lysosomal BMP synthase)
- Clock (clock circadian regulator)
- Cpt1a (carnitine palmitoyltransferase 1A)
- Cpt1b (carnitine palmitoyltransferase 1B)
- Cpt1c (carnitine palmitoyltransferase 1c)
- Cpt2 (carnitine palmitoyltransferase 2)
- Crat (carnitine O-acetyltransferase)
- Crebbp (CREB binding lysine acetyltransferase)
- Crot (carnitine O-octanoyltransferase)
- Dlat (dihydrolipoamide S-acetyltransferase)
- Dlst (dihydrolipoamide S-succinyltransferase)
- Elovl1 (ELOVL fatty acid elongase 1)
- Elovl3 (ELOVL fatty acid elongase 3)
- Elovl4 (ELOVL fatty acid elongase 4)
- Elovl5 (ELOVL fatty acid elongase 5)
- Elovl7 (ELOVL fatty acid elongase 7)
- Ep300 (EP300 lysine acetyltransferase)
- Esco1 (establishment of sister chromatid cohesion N-acetyltransferase 1)
- Esco2 (establishment of sister chromatid cohesion N-acetyltransferase 2)
- Fasn (fatty acid synthase)
- Gcat (glycine C-acetyltransferase)
- Glul (glutamate-ammonia ligase)
- Glyat (glycine-N-acyltransferase)
- Gnpnat1 (glucosamine-phosphate N-acetyltransferase 1)
- Gnpnat1-ps1 (glucosamine-phosphate N-acetyltransferase 1, pseudogene 1)
- Gtf2b (general transcription factor IIB)
- Gtf3c4 (general transcription factor IIIC subunit 4)
- Hadha (hydroxyacyl-CoA dehydrogenase trifunctional multienzyme complex subunit alpha)
- Hat1 (histone acetyltransferase 1)
- Hgsnat (heparan-alpha-glucosaminide N-acetyltransferase)
- Hhat (hedgehog acyltransferase)
- Ifnb1 (interferon beta 1)
- Ing3 (inhibitor of growth family, member 3)
- Ing4 (inhibitor of growth family, member 4)
- Jade1 (jade family PHD finger 1)
- Jade2 (jade family PHD finger 2)
- Kat5 (lysine acetyltransferase 5)
- Kat6a (lysine acetyltransferase 6A)
- Kat6b (lysine acetyltransferase 6B)
- Kat7 (lysine acetyltransferase 7)
- Kat8 (lysine acetyltransferase 8)
- Kmt2c (lysine methyltransferase 2C)
- Lclat1 (lysocardiolipin acyltransferase 1)
- Lipt2 (lipoyl(octanoyl) transferase 2)
- Lpgat1 (lysophosphatidylglycerol acyltransferase 1)
- Mcat (malonyl-CoA-acyl carrier protein transacylase)
- Mcm3ap (minichromosome maintenance complex component 3 associated protein)
- Meaf6 (MYST/Esa1-associated factor 6)
- Med24 (mediator complex subunit 24)
- Mettl8 (methyltransferase 8, tRNA N3-cytidine)
- Naa15 (N(alpha)-acetyltransferase 15, NatA auxiliary subunit)
- Nat1 (N-acetyltransferase 1)
- Nat2 (N-acetyltransferase 2)
- Nat3 (N-acetyltransferase 3)
- Natd1 (N-acetyltransferase domain containing 1)
- Ncoa1 (nuclear receptor coactivator 1)
- Ncoa3 (nuclear receptor coactivator 3)
- Nmt1 (N-myristoyltransferase 1)
- Nmt2 (N-myristoyltransferase 2)
- Nxpe1 (neurexophilin and PC-esterase domain family, member 1)
- Oga (O-GlcNAcase)
- Pafah1b1 (platelet-activating factor acetylhydrolase 1b, regulatory subunit 1)
- Pafah1b2 (platelet-activating factor acetylhydrolase 1b, catalytic subunit 2)
- Pafah1b3 (platelet-activating factor acetylhydrolase 1b, catalytic subunit 3)
- Pafah2 (platelet-activating factor acetylhydrolase 2)
- Pdhx (pyruvate dehydrogenase complex, component X)
- Phf10 (PHD finger protein 10)
- Pigw (phosphatidylinositol glycan anchor biosynthesis, class W)
- Pnpla2 (patatin like domain 2, triacylglycerol lipase)
- Pnpla3 (patatin like domain 3, 1-acylglycerol-3-phosphate O-acyltransferase)
- Pnpla4 (patatin like domain 4, phospholipase and triacylglycerol lipase)
- Prdx6 (peroxiredoxin 6)
- Sh3glb1 (SH3 domain -containing GRB2-like endophilin B1)
- Sirt1 (sirtuin 1)
- Sirt2 (sirtuin 2)
- Sirt3 (sirtuin 3)
- Sirt4 (sirtuin 4)
- Sirt5 (sirtuin 5)
- Sirt6 (sirtuin 6)
- Sirt7 (sirtuin 7)
- Slc27a3 (solute carrier family 27 member 3)
- Smarce1 (SWI/SNF related BAF chromatin remodeling complex subunit E1)
- Sphk1 (sphingosine kinase 1)
- Sptlc1 (serine palmitoyltransferase, long chain base subunit 1)
- Sptlc2 (serine palmitoyltransferase, long chain base subunit 2)
- Sptlc3 (serine palmitoyltransferase, long chain base subunit 3)
- Sptssa (serine palmitoyltransferase, small subunit A)
- Tada2a (transcriptional adaptor 2A)
- Taf1 (TATA-box binding protein associated factor 1)
- Taf10 (TATA-box binding protein associated factor 10)
- Taf9 (TATA-box binding protein associated factor 9)
- Tafazzin (tafazzin, phospholipid-lysophospholipid transacylase)
- Tgm2 (transglutaminase 2)
- Tlcd3b (TLC domain containing 3B)
- Tmem68 (transmembrane protein 68)
- Usp22 (ubiquitin specific peptidase 22)
- Ykt6 (YKT6 vesicular SNARE protein)
- Zdhhc1 (zDHHC palmitoyltransferase 1)
- Zdhhc11 (zDHHC palmitoyltransferase 11)
- Zdhhc12 (zDHHC palmitoyltransferase 12)
- Zdhhc13 (zDHHC palmitoyltransferase 13)
- Zdhhc14 (zDHHC palmitoyltransferase 14)
- Zdhhc15 (zDHHC palmitoyltransferase 15)
- Zdhhc16 (zDHHC palmitoyltransferase 16)
- Zdhhc17 (zDHHC palmitoyltransferase 17)
- Zdhhc18 (zDHHC palmitoyltransferase 18)
- Zdhhc19 (zDHHC palmitoyltransferase 19)
- Zdhhc2 (zDHHC palmitoyltransferase 2)
- Zdhhc20 (zDHHC palmitoyltransferase 20)
- Zdhhc21 (zDHHC palmitoyltransferase 21)
- Zdhhc22 (zDHHC palmitoyltransferase 22)
- Zdhhc23 (zDHHC palmitoyltransferase 23)
- Zdhhc24 (zDHHC palmitoyltransferase 24)
- Zdhhc25 (zinc finger, DHHC-type containing 25)
- Zdhhc3 (zDHHC palmitoyltransferase 3)
- Zdhhc4 (zDHHC palmitoyltransferase 4)
- Zdhhc5 (zDHHC palmitoyltransferase 5)
- Zdhhc6 (zDHHC palmitoyltransferase 6)
- Zdhhc7 (zDHHC palmitoyltransferase 7)
- Zdhhc8 (zDHHC palmitoyltransferase 8)
- Zdhhc9 (zDHHC palmitoyltransferase 9)
